# response to UV-B

Organism: Homo sapiens
Source: Harmonizome dataset GO Biological Process Annotations 2023
Set type: biological process
Association: gene-biological process associations from curated gene annotations
Measurement: association by literature curation

Any process that results in a change in state or activity of a cell or an organism (in terms of movement, secretion, enzyme production, gene expression, etc.) as a result of a UV-B radiation stimulus. UV-B radiation (UV-B light) spans the wavelengths 290 to 320 nm. (Gene Ontology, GO_0010224)

Genes (17):
- HYAL2 (hyaluronidase 2)
- MAPK14 (mitogen-activated protein kinase 14)
- IL12A (interleukin 12A)
- MFAP4 (microfibril associated protein 4)
- MSH2 (mutS homolog 2)
- NLRP1 (NLR family pyrin domain containing 1)
- HYAL1 (hyaluronidase 1)
- SPAM1 (sperm adhesion molecule 1)
- MAPK11 (mitogen-activated protein kinase 11)
- RELA (RELA proto-oncogene, NF-kB subunit)
- MME (membrane metalloendopeptidase)
- IVL (involucrin)
- MAP3K20 (mitogen-activated protein kinase kinase kinase 20)
- CDKN1A (cyclin dependent kinase inhibitor 1A)
- CRIP1 (cysteine rich protein 1)
- STK11 (serine/threonine kinase 11)
- IL12B (interleukin 12B)

Link: http://amigo.geneontology.org/amigo/term/GO_0010224
